Organism: Homo sapiens
Source: Human Phenotype Ontology gene annotations

Genes with this phenotype in their diseases (82):
- RFC2 (replication factor C subunit 2): Williams syndrome (ORPHA:904, occasional)
- FLNA (filamin A): Frontometaphyseal dysplasia (ORPHA:1826, occasional)
- COLEC11 (collectin subfamily member 11): 3MC syndrome (ORPHA:293843, frequent)
- COLEC10 (collectin subfamily member 10): 3MC syndrome (ORPHA:293843, frequent)
- GTF2I (general transcription factor IIi): Williams syndrome (ORPHA:904, occasional)
- CHRNG (cholinergic receptor nicotinic gamma subunit): Autosomal recessive multiple pterygium syndrome (ORPHA:2990, occasional)
- KCNH1 (potassium voltage-gated channel subfamily H member 1): Zimmermann-Laband syndrome 1 (OMIM:135500)
- NOTCH2NLC (notch 2 N-terminal like C): Neuronal intranuclear inclusion disease (ORPHA:2289, frequent)
- PTDSS1 (phosphatidylserine synthase 1): Lenz-Majewski hyperostotic dwarfism (OMIM:151050, 1/5)
- TBC1D24 (TBC1 domain family member 24): DOORS syndrome (ORPHA:79500, very rare)
- BMP2 (bone morphogenetic protein 2): short stature, facial dysmorphism, and skeletal anomalies with or without cardiac anomalies 1 (OMIM:617877)
- CTNNB1 (catenin beta 1): Osteopathia striata-cranial sclerosis syndrome (ORPHA:2780, occasional)
- IRF6 (interferon regulatory factor 6): autosomal dominant popliteal pterygium syndrome (OMIM:119500)
- WBP11 (WW domain binding protein 11): vertebral, cardiac, tracheoesophageal, renal, and limb defects (OMIM:619227, 1/6)
- NR6A1 (nuclear receptor subfamily 6 group A member 1): oculovertebral syndrome (OMIM:621277, 2/2)
- RORA (RAR related orphan receptor A): intellectual developmental disorder with or without epilepsy or cerebellar ataxia (OMIM:618060, 1/16)
- STX1A (syntaxin 1A): Williams syndrome (ORPHA:904, occasional)
- TBX6 (T-box transcription factor 6): Autosomal dominant spondylocostal dysostosis (ORPHA:1797, occasional); Autosomal recessive spondylocostal dysostosis (ORPHA:2311, occasional)
- VANGL2 (VANGL planar cell polarity protein 2): neural tube defects, susceptibility to (OMIM:182940)
- EBF3 (EBF transcription factor 3): Distal deletion 10q syndrome (ORPHA:96148, very rare)
- NCF1 (neutrophil cytosolic factor 1): Williams syndrome (ORPHA:904, occasional)
- TBXT (T-box transcription factor T): neural tube defects, susceptibility to (OMIM:182940)
- CHN1 (chimerin 1): Duane retraction syndrome (ORPHA:233, occasional)
- ZIC1 (Zic family zinc finger 1): craniosynostosis 6 (OMIM:616602, 1/9); structural brain anomalies with impaired intellectual development and craniosynostosis (OMIM:618736, 2/9)
- B3GLCT (beta 3-glucosyltransferase): Peters plus syndrome (ORPHA:709, occasional)
- AMER1 (APC membrane recruitment protein 1): osteopathia striata with cranial sclerosis (OMIM:300373); Osteopathia striata-cranial sclerosis syndrome (ORPHA:2780, occasional)
- FUZ (fuzzy planar cell polarity protein): neural tube defects, susceptibility to (OMIM:182940)
- RAF1 (Raf-1 proto-oncogene, serine/threonine kinase): Noonan syndrome with multiple lentigines (ORPHA:500, occasional)
- EP300 (EP300 lysine acetyltransferase): Rubinstein-Taybi syndrome due to CREBBP mutations (OMIM:180849)
- TBL2 (transducin beta like 2): Williams syndrome (ORPHA:904, occasional)
- GTF2IRD2 (GTF2I repeat domain containing 2): Williams syndrome (ORPHA:904, occasional)
- LFNG (LFNG O-fucosylpeptide 3-beta-N-acetylglucosaminyltransferase): Autosomal recessive spondylocostal dysostosis (ORPHA:2311, occasional)
- BUD23 (BUD23 rRNA methyltransferase and ribosome maturation factor): Williams syndrome (ORPHA:904, occasional)
- MESP2 (mesoderm posterior bHLH transcription factor 2): Autosomal recessive spondylocostal dysostosis (ORPHA:2311, occasional)
- DACT1 (dishevelled binding antagonist of beta catenin 1): Townes-Brocks syndrome 2 (OMIM:617466, 1/6)
- GDF6 (growth differentiation factor 6): Isolated Klippel-Feil syndrome (ORPHA:2345, frequent)
- LIMK1 (LIM domain kinase 1): Williams syndrome (ORPHA:904, occasional)
- FLNB (filamin B): Larsen syndrome (OMIM:150250)
- MYH3 (myosin heavy chain 3): Freeman-Sheldon syndrome (OMIM:193700); Autosomal recessive multiple pterygium syndrome (ORPHA:2990, occasional)
- ACTB (actin beta): Becker nevus syndrome (ORPHA:64755, occasional)
- BRAF (B-Raf proto-oncogene, serine/threonine kinase): Noonan syndrome with multiple lentigines (ORPHA:500, occasional)
- MASP1 (MBL associated serine protease 1): 3MC syndrome 1 (OMIM:257920); 3MC syndrome (ORPHA:293843, frequent)
- RECQL4 (RecQ like helicase 4): Baller-Gerold syndrome (OMIM:218600)
- CLIP2 (CAP-Gly domain containing linker protein 2): Williams syndrome (ORPHA:904, occasional)
- BAZ1B (bromodomain adjacent to zinc finger domain 1B): Williams syndrome (ORPHA:904, occasional)
- POLA1 (DNA polymerase alpha 1, catalytic subunit): X-linked intellectual disability, van Esch type (OMIM:301030, 1/9)
- MEOX1 (mesenchyme homeobox 1): Isolated Klippel-Feil syndrome (ORPHA:2345, frequent)
- CUL7 (cullin 7): 3M syndrome 1 (OMIM:273750)
- NEK9 (NIMA related kinase 9): Nevus comedonicus syndrome (ORPHA:64754, occasional)
- CREBBP (CREB binding lysine acetyltransferase): Rubinstein-Taybi syndrome due to CREBBP mutations (OMIM:180849)
- HMX1 (H6 family homeobox 1): oculoauricular syndrome (OMIM:612109, 1/3)
- PORCN (porcupine O-acyltransferase): focal dermal hypoplasia (OMIM:305600)
- EIF4H (eukaryotic translation initiation factor 4H): Williams syndrome (ORPHA:904, occasional)
- DLL3 (delta like canonical Notch ligand 3): Autosomal recessive spondylocostal dysostosis (ORPHA:2311, occasional)
- BICD2 (BICD cargo adaptor 2): spinal muscular atrophy, lower extremity-predominant, 2b, prenatal onset, autosomal dominant (OMIM:618291, 1/2)
- RIPPLY2 (ripply transcriptional repressor 2): Autosomal recessive spondylocostal dysostosis (ORPHA:2311, occasional)
- ELN (elastin): Williams syndrome (ORPHA:904, occasional)
- VANGL1 (VANGL planar cell polarity protein 1): neural tube defects, susceptibility to (OMIM:182940)
- FKBP6 (FKBP prolyl isomerase family member 6 (inactive)): Williams syndrome (ORPHA:904, occasional)
- MAP3K7 (mitogen-activated protein kinase kinase kinase 7): Frontometaphyseal dysplasia (ORPHA:1826, occasional)
- FIBP (FGF1 intracellular binding protein): Tall stature-intellectual disability-renal anomalies syndrome (ORPHA:500095, occasional)
- METTL27 (methyltransferase like 27): Williams syndrome (ORPHA:904, occasional)
- CCBE1 (collagen and calcium binding EGF domains 1): Hennekam lymphangiectasia-lymphedema syndrome 1 (OMIM:235510)
- HES7 (hes family bHLH transcription factor 7): Autosomal recessive spondylocostal dysostosis (ORPHA:2311, occasional); spondylocostal dysostosis 4, autosomal recessive (OMIM:613686, 1/2)
- VPS37D (VPS37D subunit of ESCRT-I): Williams syndrome (ORPHA:904, occasional)
- SALL4 (spalt like transcription factor 4): Duane retraction syndrome (ORPHA:233, occasional); Duane-radial ray syndrome (OMIM:607323)
- TMEM270 (transmembrane protein 270): Williams syndrome (ORPHA:904, occasional)
- CDK13 (cyclin dependent kinase 13): congenital heart defects, dysmorphic facial features, and intellectual developmental disorder (OMIM:617360, 1/7)
- GTF2IRD1 (GTF2I repeat domain containing 1): Williams syndrome (ORPHA:904, occasional)
- CCNQ (cyclin Q): syndactyly-telecanthus-anogenital and renal malformations syndrome (OMIM:300707, 1/1)
- ATP6V1B2 (ATPase H+ transporting V1 subunit B2): DOORS syndrome (ORPHA:79500, very rare)
- PTPN11 (protein tyrosine phosphatase non-receptor type 11): Noonan syndrome with multiple lentigines (ORPHA:500, occasional); LEOPARD syndrome 1 (OMIM:151100)
- RUNX2 (RUNX family transcription factor 2): Cleidocranial dysplasia (ORPHA:1452, frequent)
- ARID1B (AT-rich interaction domain 1B): Coffin-Siris syndrome 1 (OMIM:135900)
- PUF60 (poly(U) binding splicing factor 60): 8q24.3 microdeletion syndrome (ORPHA:508488, occasional)
- COL18A1 (collagen type XVIII alpha 1 chain): Knobloch syndrome 1 (OMIM:267750, 2/24)
- MAFB (MAF bZIP transcription factor B): Duane retraction syndrome (ORPHA:233, occasional)
- RPS19 (ribosomal protein S19): Diamond-Blackfan anemia 1 (OMIM:105650, 1/10)
- GDF3 (growth differentiation factor 3): Isolated Klippel-Feil syndrome (ORPHA:2345, frequent)
- DNAJC30 (DnaJ heat shock protein family (Hsp40) member C30): Williams syndrome (ORPHA:904, occasional)
- DARS1 (aspartyl-tRNA synthetase 1): hypomyelination with brain stem and spinal cord involvement and leg spasticity (OMIM:615281, 1/10)
- RAB23 (RAB23, member RAS oncogene family): RAB23-related Carpenter syndrome (OMIM:201000)

Phenotype: Spina bifida occulta
The closed form of spina bifida with incomplete closure of a vertebral body with intact overlying skin.
Identifier: HP:0003298
Synonyms: Hidden spina bifida
Parent terms: is a Spina bifida
